IDD2 binding targets
Arabidopsis thaliana, Plant Cistrome DAP-seq (O'Malley et al. 2016)

Family: C2H2
Product: indeterminate(ID)-domain 2
GEO sample: GSM1925240
Assay: DAP-seq on native, methylated leaf genomic DNA
Peaks: 131
Target rule: peak summit from 1,000 bp upstream to 200 bp downstream of the gene start

Genes with a peak near their start (53):
ADR1, AT1G20310, AT1G34570, AT1G53633, AT1G54410, AT1G54420, AT1G62420, AT1G77790, AT1G77800, AT2G01010, AT2G01020, AT2G01021, AT2G01023, AT2G08986, AT2G23100, AT2G23110, AT2G24990, AT2G31550, AT2G31560, AT2G47100, AT3G14140, AT3G17410, AT3G41979, AT3G50800, AT3G52561,
AT3G57980, AT3G63003, AT3G63006, AT4G00893, AT4G00895, AT4G04630, AT4G24110, AT4G29310, AT5G10340, AT5G45700, AT5G65445, BGAL14, CRS1, CYP71B2, HAOX1, MIR404, NAC049, NAC077, NAP, NDL2, OZF2, PLC8, PP5.2, RPT2, TRI,
UBP17, WNK2, WNK4
